Astrocytoma
Homo sapiens, DisGeNET, curated associations

UMLS: C0004114
Class: Neoplastic Process

Associated genes (25):
- NF1 (neurofibromin 1): score 0.48; CTD; 2 papers
- FGFR1 (fibroblast growth factor receptor 1): score 0.45; CTD; 1 papers
- PTPN11 (protein tyrosine phosphatase non-receptor type 11): score 0.43; CTD; 1 papers
- BRAF (B-Raf proto-oncogene, serine/threonine kinase): score 0.40; CTD; 1 papers
- HIF1A (hypoxia inducible factor 1 subunit alpha): score 0.40; CTD; 1 papers
- MMP9 (matrix metallopeptidase 9): score 0.40; CTD; 1 papers
- ESR1 (estrogen receptor 1): score 0.34; CTD; 1 papers
- HGF (hepatocyte growth factor): score 0.34; CTD; 1 papers
- MET (MET proto-oncogene, receptor tyrosine kinase): score 0.34; CTD; 1 papers
- MMP3 (matrix metallopeptidase 3): score 0.33; CTD; 1 papers
- KIAA1549 (KIAA1549): score 0.33; CTD; 1 papers
- ACVR1 (activin A receptor type 1): score 0.32; CTD; 1 papers
- KRAS (KRas proto-oncogene, GTPase): score 0.32; CTD; 1 papers
- NOTCH1 (notch receptor 1): score 0.32; CTD; 1 papers
- NCOA3 (nuclear receptor coactivator 3): score 0.32; CTD; 1 papers
- LATS2 (large tumor suppressor kinase 2): score 0.32; CTD; 1 papers
- NOTCH2 (notch receptor 2): score 0.31; CTD; 1 papers
- NTRK2 (neurotrophic receptor tyrosine kinase 2): score 0.31; CTD; 1 papers
- LATS1 (large tumor suppressor kinase 1): score 0.31; CTD; 1 papers
- AR (androgen receptor): score 0.30; CTD; 1 papers
- ESR2 (estrogen receptor 2): score 0.30; CTD; 1 papers
- NDRG1 (N-myc downstream regulated 1): score 0.30; CTD; 1 papers
- DLL3 (delta like canonical Notch ligand 3): score 0.30; CTD; 1 papers
- HEY1 (hes related family bHLH transcription factor with YRPW motif 1): score 0.30; CTD; 1 papers
- HEY2 (hes related family bHLH transcription factor with YRPW motif 2): score 0.30; CTD; 1 papers
